# HSF1 (heat shock transcription factor 1)

Organism: Homo sapiens
Source: ChEA3 tissue library, pancreas
Content: genes co-expressed with the factor in samples of this tissue

Co-expressed genes (300):
SCRIB, LRRC14, DHX34, BRAT1, REXO1, SHARPIN, NDOR1, MAP3K11, DCAF15, ZGPAT, XRCC3, BOP1, ANAPC2, SF3A2, POLRMT, HGS, MED25, TRABD, CAPN10, TBC1D10B, UBALD1, SSH3, LMF2, RFX1, KMT2B,
FAAP100, SLC2A4RG, PRR12, SIX5, ZNF707, FZR1, TRMT61A, MIER2, ATG2A, C1orf159, FBXL6, TRMT2A, GRK2, TONSL, GSDMD, E4F1, UCKL1, RNPEPL1, LRFN4, ZDHHC8, PPP1R16A, CLCN7, RHOT2, XAB2, CAPN15,
FPGS, SAMD10, LIME1, WDR24, SCAMP4, SIRT6, STK25, NRBP2, ARHGAP39, RNF31, PRICKLE3, ALDH16A1, SIRT7, CTDSP1, GLI4, INTS1, ZNF213, ZNF282, DGKQ, NELFA, TRAF2, TRIM11, RHBDF2, NECAB3, SNAPC4,
ZC3H3, ZNF865, EML3, MIGA2, NELFB, MROH1, OGFR, PYCR3, ZMIZ2, DDX51, MED15, MTA1, BTBD2, PNKP, TNRC18, BRF1, FASTK, ADCK5, ZNF205, CHMP1A, DUS1L, ZNF598, TRIM47, NCLN, SLC75A1,
TUT1, PLEKHH3, PIGQ, SCAF1, SPATA20, SBNO2, DPP9, PNPLA2, ARHGAP27, SPNS1, NFKB2, PML, MTG2, INPP5E, SACK1H, RPS6KA4, DGAT1, NAPRT, POLM, RAB40C, RHBDF1, FBXL19, ZFTRAF1, DVL1, SBF1,
TSNARE1, MIIP, HDAC10, CCDC9, CEP131, WDR90, TBL3, ZFP41, ATP13A1, SMPD4, NOC4L, WDR81, PHRF1, PIDD1, ZNF335, CARD10, AXIN1, PKP3, OSBPL5, MAP2K7, TMEM259, CACTIN, TELO2, AGAP3, FBXO46,
ADAMTSL5, PTPN23, PACS2, BICRA, EPN1, SHKBP1, PARP3, PKD1P6, LZTS2, SLC12A9, FLYWCH1, ZNF517, ZNF574, CSNK1G2, GET4, SAMD1, RPUSD1, BOK, FBF1, SLC26A1, CORO1B, LRSAM1, ERF, RP4-583P15.15, MED16,
MAP1S, SYMPK, SIPA1, BCAR1, RNF126, AP5Z1, RFNG, NUP62, TAF6, DMWD, CPSF1, NLRX1, OPLAH, ATXN2L, DGKZ, SELENOO, ZNF526, KLHL17, TNK2, MBD3, STK11IP, LRRC45, RTEL1, CEP170B, TEPSIN,
STK11, TMEM44, PPP1R12C, GPAA1, SLC26A6, PCED1A, SLC39A13, ABHD16B, NUMA1, PLXNB2, INTS11, TAFAZZIN, CLASRP, EDC4, ZNF316, DENND4B, AC093838.4, CCDC142, RTEL1-TNFRSF6B, ZNF444, KIFC2, CTBP1, TKFC, SHROOM1, TRMT1,
FHOD1, ARRDC1, NCOR2, ELMO3, GHDC, UNKL, FKBP8, ZNF579, CLN6, PLD2, XYLT2, EME2, TSC2, ZNF276, ARHGDIA, TBC1D17, ANKMY1, RABEP2, PFKL, ACTMAP, DNM2, PRKD2, ESRRA, ZNF653, SIGIRR,
EVI5L, MNT, LRRC56, INF2, DDX11, FBXW5, AP2A1, GTF2IRD1, USP21, CCHCR1, KMT5C, GIPC1, ZBTB7A, PRMT7, LIPE, STXBP2, SLC8B1, SPOUT1, MUS81, POLL, NR1H2, CPTP, NAA80, UNC93B1, RP11-1212A22.1,
FAM3A, APBA3, SLC29A2, ZYX, GTPBP3, SH3GLB2, MACROD1, RP11-274B21.3, RAVER1, KAT2A, CIC, KCNN4, TRAPPC14, TSC22D4, ESS2, KRI1, CDC37, NPRL3, ATP13A2, MST1R, PPAN-P2RY11, INPPL1, TMUB1, MROH6, TPRN
